SUT1 (Sut1p)
Saccharomyces cerevisiae, TFLink, small- and large-scale evidence

Targets (676):
DNF2 NOC3 QRI7 BMT6 MRPL23 ATG39 PRX1 DHR2 RRP12 QCR7 ECM16 ATP11 NPR1 ERG20 FCY2 SUC2 MAL12 HSP60 HMG1 GPX2 IMP2' DOT5 ERG11 SOD1 ERB1
TRM11 MTC2 SUL2 SLP1 MRPL31 CTS1 MRP10 CAR2 COX9 GCN4 EFM5 SED1 LRP1 RFU1 THI72 ACS2 ZDS2 GCV1 COX7 ERP5 ARA2 TIM13 MTH1 MCP1 NIP7
PHO12 HPF1 DRS1 LAM4 MRPL4 DSD1 VPS33 CDC21 RKI1 GFD2 PDC1 BDH1 MSC6 KRI1 MRPL1 MSK1 HAS1 SUV3 MOT1 LEU2 HMX1 RHO3 NDI1 COX17 DMA2
LCP5 UTP21 EDS1 PDR16 FAF1 TIR2 MRPL35 DBP7 CUE4 RRP14 CYC7 UTH1 UPC2 SHY1 GRX1 EBP2 PDC6 SCT1 PAP1 CYT1 PRM8 DSE4 SUT2 IPI3 DBP8
TGS1 YNK1 ZPS1 DAL7 ANB1 COX5B MRPS18 FMP23 TIM10 UPS2 SWI1 RSM24 IMP2 TIR3 MSA1 AKR2 PHO90 ATP19 SSU1 ACO2 BMS1 CIN5 AIR1 ARI1 DBP9
EHD3 GCV2 BXI1 MRX12 HSP30 GMH1 CRT10 PDR1 ICT1 RFA2 FUS1 FMP40 COX13 SDH8 NCE102 RRD2 RPA43 STR2 HXT10 MET2 BMH1 MRF1 PET191 FMP33 MAD3
PUN1 MSD1 DDC1 PCL5 CNS1 CAT2 OM14 MEF2 FRE4 BAG7 ADE4 PPH21 MRPL39 RTC6 NDT80 ACO1 DOG2 CLN1 NRG2 VPS52 RNR1 PAH1 RLP24 SEC22 YDC1
SNZ2 POG1 RRN11 COX4 MBA1 PRY2 ECM13 SAP185 QCR9 VMA1 GPG1 ACP1 TOP1 CIC1 RTT109 ATP15 MRP8 UBX6 SMA1 MRPL8 PRK1 ETT1 TY2B-DR1 NOP2 TPK1
IMP3 RSM7 STL1 SCH9 RPN10 YTP1 BUD32 PGA3 DDR48 RNT1 NOG2 SMF1 PHO11 MET6 SCS7 MDM35 RSN1 RNR2 ALD6 RRN7 VHS3 PPM2 DPH2 GPX1 MRD1
VAC8 FLO10 RSM19 ISU2 SPT16 MIC26 COX20 UTP13 OLE1 FAA1 BOP2 ELG1 SDP1 TIM11 SCO1 AGE2 COX5A OPT2 RTS3 USV1 SRV2 NNK1 NOP13 SIA1 ATP25
STO1 CAK1 AYR1 NMD3 GRE3 HXT2 LIA1 TPO4 GCD10 MUM3 YVH1 HHO1 DUS3 ASG7 MSN4 MRPL13 BSC1 QCR10 REA1 BOL3 ERJ5 YGP1 BMT5 CST6 NNF2
ITR1 AFG1 LPD1 PCL7 MRP21 TMA10 MRPL20 TIM8 ERG26 ARO9 MCH1 SRL1 DFM1 LGE1 RIM21 SFK1 ULI1 PEX8 COX6 YHB1 ADH6 ATG22 FRE6 RRN3 ARG4
PCL1 IMP4 ARC35 ATP7 AAH1 SPP381 CSR2 POX1 SMK1 SHM2 CCC1 PUT2 ENT3 POA1 SVS1 JJJ3 FZO1 ODC1 UTP15 PSR2 DBP2 GCV3 ESF2 VHR2 MAL32
SFA1 SDC25 RME1 ARP2 UTP14 GPI11 ENB1 YOX1 SPS22 BAP3 MDM38 PRE5 IZH4 GAL2 NOP12 DPL1 BNA4 ATP4 SPT14 UBA4 STF1 OCA1 PDH1 REE1 MDH1
MDH3 PEX5 UTP25 KNS1 RRP17 PDR11 RSM10 CHD1 DAK2 IGD1 AIM45 AIM17 MRPL38 UGA3 HHT1 SAT4 SGA1 INO1 SSF1 SNX3 CUP1-1 MGA1 HSP12 KRE6 ERG27
QDR1 GTO3 RLP7 HST2 UBC4 MBF1 DBR1 COX8 RGI2 PRB1 JHD2 AMD2 RTC3 HSP150 MTR4 ALE1 HCA4 ADR1 NUP42 SHC1 MIC12 SEG2 MSS1 IMG1 MIX17
TOM5 VPS38 DEF1 OPY1 ATO2 CPR4 MAL31 MOT2 PHO5 TIM21 NET1 TOS4 MIA40 TDA4 TOS8 MIC19 SPA2 CWP2 GRE2 NIS1 ATP12 KGD2 CDC13 GUT2 MRPS17
PEX30 TIR4 TSR4 SRP1 TY2A-DR1 SDH2 GAR1 DAN1 ALB1 ROT1 TSR2 PET8 NOG1 KGD1 FHN1 MET3 GLO1 QCR8 DAL2 DSK2 ACB1 ICL2 COR1 NCS2 ARO10
NOC2 TUF1 PIC2 PWP1 DGA1 PAM17 CMC2 CCW22 ERG28 CSR1 WTM1 TSC10 MMF1 MST1 MRP1 ADD66 ATP14 ALF1 SDH5 CYC1 FKH2 PHO3 TSL1 PCS60 AQR1
DCS2 NDE1 FMP10 IFH1 COX19 QCR2 IDI1 DUG3 HOF1 CAP1 SOD2 PDC5 DOT6 TIS11 HSP78 MRPS12 PMA2 ATP5 MZM1 PEX21 CLD1 GIC2 CWP1 GUA1 GOR1
UPS1 PRP28 PHD1 URA3 CPR3 ZRT1 FIP1 MCH4 ATP16 SQT1 LTV1 TPI1 DNM1 VTS1 TIP1 FIT3 PIL1 HXT15 NRP1 MIC60 IDH1 GAT2 YPT10 HSP31 COS111
ATG19 MAM33 TPS2 PDB1 RAP1 FBP1 YFH1 RPF2 COX15 TEC1 HSP26 FMP32 REC114 UBC5 KES1 CLC1 HEM13 HEL2 ATP3 SEC14 DIP2 TMC1 ZAP1 FLO11 ESA1
MRPS9 PTR2 ROX1 SET5 RPA135 GUP2 SSC1 VPS54 SDH7 AAC3 ATP17 REX4 RIM11 PRM1 WHI2 RIX7 BRX1 PHM7 CUP9 IPI1 KNH1 MSR1 RPS15 TDH3 GCY1
PMP3 SCP1 HUG1 OSH3 PAI3 BUD20 ZWF1 APA2 CYT2 KRE1 ASH1 LIP1 MRPL49 SNZ3 HOR7 TIP20 PUT4 YCP4 GPP1 HES1 SBP1 THI7 FET4 DSE1 NRG1
GGC1 RPF1 IDP1 HXT1 SPI1 PDR15 PFK26 CMC1 NAN1 PRR2 MRPS5 TOS6 QRI5 ADD37 PGM2 MRX10 INM2 FAA4 GAL3 MAE1 FSH1 MRPL7 MSS51 VRG4 HAP4
FDH1 POR1 RHO5 CUP1-2 SNA2 POP1 AUS1 GSC2 ANT1 FET3 JEN1 GDH1 RIP1 RRB1 PCL8 BUD22 MSN2 PEX11 SIS1 RNR3 IPT1 HXT17 XBP1 SNO3 MRPS35
COX12 NNF1 RRS1 MRH1 PLB1 TIR1 SUT1 ZIM17 AAC1 YRO2 HMS1 ENP1 UGP1 AIM33 ARA1 ATP20 EFM6 FIT2 SMB1 PTK1 ACH1 SIL1 MIX14 ATP2 COX14
SPT21
